Organism: Aspergillus nidulans FGSC A4
Source: Gene Ontology annotations
Aspect: molecular function
Evidence codes: IEA electronic annotation

Genes annotated directly (1):
- ANIA_00906 (karyopherin beta): enables, IEA

GO term: disordered domain specific binding
Binding to a disordered domain of a protein.
Identifier: GO:0097718
Parent terms: is a protein domain specific binding
